Ribosome A (hRA)
Therapeutic Target Database, successful target



Drugs by highest clinical status
Approved: Arbekacin (modulator); Omacetaxine mepesuccinate (modulator)
